Organism: Mus musculus
Source: Mouse Genome Informatics, Mammalian Phenotype annotations of single-gene genotypes

Genes whose perturbation gives this phenotype (3):
- Lmx1b (LIM homeobox transcription factor 1 beta): Lmx1b<tm1Rjo>/Lmx1b<tm1Rjo> PMID:17166916
- Pax6 (paired box 6): Pax6<Sey>/Pax6<Sey> PMID:15917450
- Otx2 (orthodenticle homeobox 2): Otx2<tm3(Emx2)Sia>/Otx2<+> PMID:11493561

Phenotype: abnormal pretectal region morphology
any structural anomaly of a narrow, transversely oriented rostral zone of the mesencephalic tectum, bounded caudally by the superior colliculus, rostrally by the habenular trigone, and laterally by the pulvinar thalami; the pretectal area contains several nuclei that receive fibers from the optic tract; it has bilateral efferent connections with the Edinger-Westphal nucleus of the oculomotor nuclear complex by way of which it mediates the pupillary light reflex
Identifier: MP:0009637
Synonyms: abnormal pretectal area morphology; abnormal pretectum morphology; abnormal PRT morphology
Parent terms: is a abnormal midbrain morphology
